EDETIC ACID
Homo sapiens, Probes & Drugs

Targets (6):
- ACE (angiotensin I converting enzyme): biochemical pActivity 4.85
- APP (amyloid beta precursor protein): biochemical pActivity 4.83
- BLAIMP-1: biochemical pActivity 4.55
- BLANDM-1: biochemical pActivity 6.4
- BLAVIM: biochemical pActivity 5.03
- EYA2 (EYA transcriptional coactivator and phosphatase 2): biochemical pActivity 4.1
